DNA-binding transcription repressor activity
Danio rerio, Gene Ontology annotations

A DNA-binding transcription factor activity that represses or decreases the transcription of specific gene sets.

Identifier: GO:0001217
Parent terms: is a DNA-binding transcription factor activity
Child terms with annotated genes: DNA-binding transcription repressor activity, RNA polymerase II-specific (50)
Aspect: molecular function
Evidence codes: ISS sequence or structural similarity

Genes annotated directly (2):
- e2f7 (E2F transcription factor 7): enables, ISS
- e2f8 (E2F transcription factor 8): enables, ISS

Further genes annotated to more specific terms (50):
- zgpat (zinc finger, CCCH-type with G patch domain)
- prox1a (prospero homeobox 1a)
- e4f1 (E4F transcription factor 1)
- vrtn (vertebrae development associated)
- irf4a (interferon regulatory factor 4a)
- zbtb39 (zinc finger and BTB domain containing 39)
- cc2d1a (coiled-coil and C2 domain containing 1A)
- znf281b (zinc finger protein 281b)
- insm1a (INSM transcriptional repressor 1a)
- zbtb10 (zinc finger and BTB domain containing 10)
- irf2bp2b (interferon regulatory factor 2 binding protein 2b)
- prdm1b (PR domain containing 1b, with ZNF domain)
- kcnip3a (potassium voltage-gated channel interacting protein 3a)
- zc3h6 (zinc finger CCCH-type containing 6)
- purbb (purine-rich element binding protein Bb)
- pparda (peroxisome proliferator-activated receptor delta a)
- si:dkey-182i3.10 (si:dkey-182i3.10)
- znfl2a (zinc finger-like gene 2a)
- bcl6ab (BCL6A transcription repressor b)
- bcl6aa (BCL6 transcription repressor aa)
- zbtb16a (zinc finger and BTB domain containing 16a)
- zc3h4 (zinc finger CCCH-type containing 4)
- insm2 (INSM transcriptional repressor 2)
- si:ch73-299h12.6 (si:ch73-299h12.6)
- zbtb24 (zinc finger and BTB domain containing 24)
- zbtb2b (zinc finger and BTB domain containing 2b)
- wu:fd12e08 (wu:fd12e08)
- aebp1a (AE binding protein 1a)
- prdm1c (PR domain containing 1c, with ZNF domain)
- si:ch211-155e24.3 (si:ch211-155e24.3)
- znf740a (zinc finger protein 740a)
- klf6a (KLF transcription factor 6a)
- foxp1b (forkhead box P1b)
- foxh1 (forkhead box H1)
- rarab (retinoic acid receptor, alpha b)
- aebp1b (AE binding protein 1b)
- tgif2 (TGFB-induced factor homeobox 2)
- foxp4 (forkhead box P4)
- pparaa (peroxisome proliferator-activated receptor alpha a)
- zbtb34 (zinc finger and BTB domain containing 34)
- tcf21 (transcription factor 21)
- insm1b (INSM transcriptional repressor 1b)
- znf1007 (zinc finger protein 1007)
- si:dkeyp-2e4.2 (si:dkeyp-2e4.2)
- mynn (myoneurin)
- klf3 (KLF transcription factor 3)
- znf281a (zinc finger protein 281a)
- cc2d1b (coiled-coil and C2 domain containing 1B)
- nr1d1 (nuclear receptor subfamily 1, group d, member 1)
- zbtb16b (zinc finger and BTB domain containing 16b)
